Transcription factor: HSFY1 (heat shock transcription factor Y-linked 1)
Species: Homo sapiens
Database: ChEA3 tissue library, cervix
Content: genes co-expressed with the factor in samples of this tissue

Co-expressed genes (300):
GDPD4, SPATA3, AC012078.2, RP11-19G24.2, RP11-351I24.3, RP11-655M14.14, RP11-7G12.2, CHIAP1, SPANXB1, HPRT1P3, RP11-23B5.2, RP11-107G24.3, TVP23CP2, AP000351.13, SERBP1P6, CRYGC, RP11-510M2.4, KRT18P58, RPSAP22, PIP5K1P1, RP11-318C24.1, BRI3P1, AP000344.4, API5P1, AC091180.1,
OR2B7P, ATOH1, DGAT2L7P, RP11-670E13.3, SDHCP2, CICP17, RP11-20D14.4, GAPDHP16, RP5-972B16.2, RP11-187C18.4, HMGN1P12, AC012354.8, RP11-235E17.5, SPEM2, XXCOS-LUCA11.5, ZFP57, RP11-479O9.3, RP3-355L5.3, RPL29P11, RP11-684B2.3, VN1R42P, AC006355.3, AF186192.5, MRPL57P3, ENPP7P6,
IFIT1P1, BCAS2P2, RP5-875H3.2, DMRTC2, SAPCD2P3, HMGN1P3, RP11-460I13.6, GPR25, RP11-1134I14.2, EIF4EBP1P1, CREB3L1, ZNF202, MT-ND1, RP11-760D2.13, RP1-159A19.3, RP11-471L13.3, DUTP6, TAMM41, SMCO1, BTN1A1, AKAP8P1, RPL26P30, MTCO3P11, PRAMEF19, HUS1B,
GRAMD4P8, RPS26P8, RP11-5N19.3, PSMC1P3, BPIFA4P, MARK2P6, GS1-304P7.2, ZNF16, CTB-54O9.9, RP11-19N8.2, AC096582.9, PAX1, ERICH4, SERPINC1, XXBAC-B562F10.12, RP11-152F13.10, SART3, KLHL38, RP11-178L8.4, YY2, PRPF3, RP11-125F14.2, HMGA1P2, RP11-19G24.1, RP11-927P21.4,
HMGN2P7, EIF4BP6, LRRC55, RPL29P24, PIGHP1, GLYATL3, AC115617.2, SFSWAP, SFTA3, RP11-163E9.1, NHS, ALLC, MTND5P15, RP3-389A20.5, HMGN1P15, COG1, SLC25A6P4, RP11-453E17.4, RP11-485M7.1, CLDN24, RP4-559A3.7, AC004893.10, ZNF239, SFPQ, RP11-347J14.4,
RP11-616K22.1, RP11-307I2.1, RP6-218J18.2, RP11-667M19.4, SIK2, TMEM151B, KCNK7, URB2, KRT17P4, ZSCAN29, PRSS3P4, AKR7A2P1, ZNF507, BCRP7, CYP2A6, TGFBR3, LLNLR-304A6.2, B3GALNT2, PPIHP1, RP11-511H9.3, CES3, LATS2, XPO5, RP5-1142J19.2, PVRIG,
TUT4, ECEL1P2, DGKZP1, SETD2, PABPC4, ZNF621, TRGV9, DPY19L2P5, PARP6, HSPA8P14, MAP1LC3BP1, SLC38A2, PDCD11, TICRR, LOC102724594, RP11-261C10.7, UPF3A, FAM156A, SLC22A5, RP11-460N20.4, CCDC172, WWC2, RP11-57A19.4, OTUD3, RAD51L3-RFFL,
DCAF8, CTD-2353N24.1, DCAF1, GCFC2, HMGB3P22, WASH2P, YBX3, ANKRD61, AC005777.3, DBIL5P2, AC005363.9, ZNF84, CPS1, RP11-767N6.2, CDK4P1, PRTG, NR2C2, PPRC1, NAT8, ALPK2, TSEN2, POLR1A, SCML2, SEMA6D, CSGALNACT1,
HEATR1, RP13-279N23.2, SVEP1, RP11-619A10.1, OR10A3, SLC30A10, SPIN2A, JMY, KIAA0753, NSD1, VN1R2, TCERG1, GJA1P1, PTCD2, UBE2G2, AC064850.4, EIF3LP2, DDX17, ACIN1, HEATR5A, HIF1AN, ZBTB37, DIS3L, MLH3, OGT,
NUDT13, CPLANE1, SLC46A1, SPG11, KMT5AP1, ZNHIT6, USP36, ZNF740, SLC38A1, RP11-175P13.3, CHML, ANKRD17, TEAD1, TRIM66, XBP1P1, SENP6, POTEI, CHD6, MTND3P22, ZYG11A, CH507-42P11.2, MBTD1, MAT2A, AP000769.1, UBQLN4P1,
RP11-1070B7.3, KNTC1, HNRNPMP1, TBC1D8, RP11-114F3.5, KIF4B, AC011330.5, KDM5D, RP5-862P8.2, RP11-490K7.4, RP11-381E24.4, TANC1, AL354822.1, FAN1, TRAF5, ACKR4, MTR, KCTD9P1, AC004967.7, LRRC41, SCO1, PPP1R9A, SPECC1, BRCA1, RP11-28B23.1,
RPS26P47, MTHFD1L, LRRC37A2, KRT8P39, GOLGA8B, CH17-258A22.4, TTC19, CHADL, ANAPC1, GNG13, DMAP1, RP11-30L15.4, LRP6, CORT, S100PBP, SF3B3, ENOSF1, RP11-132J14.3, RP11-475E11.2, CCNL2, RP11-190A12.7, KIAA0319L, POTEF, SPIN3, CTBP2P8
